ZNF391 (zinc finger protein 391)
Homo sapiens, ChEA3 tissue library, other lower GI

Content: genes co-expressed with the factor in samples of this tissue

Co-expressed genes (300):
MCTS2, RLIG1, ARL6, IFT80, TIGD7, ZFP2, RP11-724O16.1, CLHC1, MYBL1, ZNF726, KLHL14, RP11-611L7.2, ZNF182, SPIN4, MZT1, B3GALNT1, NHS, CTD-2561J22.2, TSLIG3B, DSCC1, VN1R81P, MTX3, CTD-2623N2.3, RANP4, AC073415.2,
AC008914.1, RP11-258C19.4, NXT2, GTF2H2C_2, RP3-468K18.6, RP11-562I5.2, KBTBD7, RP11-478C6.6, U2SURP, DENR, FOXD4L5, BNIP3P17, SET, LZTFL1, CATSPERE, C18orf54, C4orf46, RP11-562I5.1, TRIM60P18, CBFB, RP11-210N13.1, TMED10, PCNP, RP13-210D15.8, ZBTB6,
ANP32E, FXR1, NOXRED1, MSANTD3-TMEFF1, COMMD2, NIPSNAP3B, POLI, GTF2A1, MBLAC2, SFPQ, BBS10, CNTNAP3P1, MBIP, OSTCP1, ZNF92, FANCB, CBLL1, VN1R83P, OCLM, UBE2FP3, RAB6C, ZNF354C, TRMT13, ZNF572, POLR3F,
RBBP4, ZNF732, UBLCP1, ZFP37, RP11-797H7.1, RP11-382D8.3, RP11-255H23.5, DUS4L, ZRANB2, BCAS2, CTD-2062F14.2, DCAF17, VCPKMT, DPY19L2P4, AC069282.6, GOPC, ZNF214, EIF3EP1, WDR35, INTS13, SMIM17, PHF6, RP11-242D8.2, RP3-382I10.7, SEPTIN14,
GTF2IP23, ZNF117, TUBE1, CCDC82, PURB, RP11-517P14.7, TMEM263, RUMY4, IMPACT, RP11-326C3.16, TMEM170B, MTPN, NAP1L1, ZNF25, EFCAB7, WDSUB1, TRAPPC6B, SPDYA, ZNF146, YWHAZP4, SLC25A40, VN1R108P, GNRH1, GNPDA2, THAP10,
SLC39A10, RP11-30L15.4, BMS1P16, RIMOC1, RBM11, POLE2, DIMT1, GOLGA8J, RP11-397J20.1, EPM2AIP1, RP11-678L1.1, RP11-458F8.1, TEX30, GXYLT1, ERVFRD-3, ZNF730, TRA2A, FAM120C, ZNF878, FGFR1OP2, ARL13A, TRUB1, RP11-390G14.1, DCD, JRKL,
CHORDC1, BCLAF1, SYCP2, POT1, SRSF10, ZNF253, SPATA2P1, NUDT21, THOC1, SLC22A16, SYNCRIP, LRRC39, ZFP69, RDX, SLC25A36, MED21, RP11-526D8.11, PABPC4L, RP11-686D22.3, ENPP5, SGPP1, RP1-7G5.5, GOLGA8CP, SPATA9, ZNF833P,
LIN9, PLK4, TMEFF1, YAP1, CTD-2542C24.14, SIKE1, THAP1, FANCL, TMEM167B, AP1S2, MSTN, ASF1A, TTC14, NUCKS1, PCDH19, RNF146, RP11-110I1.5, SPIN3, CCDC110, PSMD10, PTGES3P2, LMAN1, ZNF10, ZNF443, VPS26A,
MSANTD4, PARPBP, UBE2K, MANEA, RP11-1365D11.1, PMS1, ZWILCH, RP4-800G7.3, BMI1, TAS2R20, AC007000.10, SOCS4, RP11-573M3.3, ZBTB26, PPAT, RIOK2, GLMN, TAS2R10, COPS2, CCNJ, HNRNPH1, RP11-603J24.9, ING3, AACSP1, FAM199X,
RAD23B, ELOVL4, ZNF287, ZBTB33, ZNF781, RNFT1, PPP6C, UBE2E1, ZFP28, AC079753.4, ZNF260, MTERF3, HDAC2, TMEM123, TFB2M, ZNF300, NAP1L3, VN1R42P, NFYB, DPY19L2P1, ETAA1, RFXAP, TRAPPC13, QKI, ATG4C,
ZNF449, KIAA1586, MSANTD2, FAM76B, ZFP69B, CYYR1, ZSCAN4, RP11-64D22.1, SUMO2P19, ZFP1, PSIP1, ACSBG2, HAT1, RFX3, SEC63, GPM6B, ESM1, POLR2KP1, SMARCAD1, RP11-814E24.3, HMGN1, PJVK, SUV39H2, FGF8, TAF1A,
FAM13B, STYX, CBX3P2, RMI1, YIPF6, RP11-420K14.3, MT-ATP8, ZNF849P, CTC-493P15.2, MTND5P28, PCGF6, TLCD4-RWDD3, UBE2Q2, BNIP3P39, ARFIP1, RGS7BP, OTUD6B, PRPS1P2, ERGIC2, G2E3, LLNLR-285B5.1, HLTF, ZBED8, AC008746.5, PABPC1P7
